Gene list: A band
Species: Homo sapiens
Database: Enrichr library Jensen COMPARTMENTS
Set type: proteins located in a subcellular compartment
Resource: http://compartments.jensenlab.org/

Genes (36):
SMTNL1, HDAC4, LMOD2, NBR1, ATP2A1, ENO1, DST, MYL2, RPL15, KLHL40, ANK1, MYL7, LMOD3, CMYA5, KLHL41, MYL3, OBSL1, MYH1, S100A1, PPP2R5A, MYOM3, CRYAB, PPP1R12B, SPTBN1, TRIM63,
KAT2B, MYBPC3, SMPX, ALDOA, MYL4, FHL2, MYOM1, MYOM2, ANK2, TTN, PPP1R12A
